heart
Homo sapiens, Enrichr library Tissue Protein Expression from ProteomicsDB

Set type: proteins with high abundance in a cell line or tissue by mass spectrometry
Resource: https://www.proteomicsdb.org/

Genes (301):
TMC7 CNTROB PDE6C MAGEC1 ANKK1 EIF1B FMNL3 DNAJB7 ANKRD2 PDE1C CLGN ZNF846 BCL2L12 TLE4 AHDC1 MMS22L APOL4 CAMK2B EPB41L4A RAPGEF4 CDH7 CCDC14 CCDC127 SGCA HMX1
STK36 SLC27A6 CCDC110 LIFR HSPB3 MYH6 SGCG SPDYA MYOZ2 NR1D2 CCDC149 CARD10 HSPA6 CCDC166 CFAP54 AHRR NSUN6 NLRP8 SLC25A27 ZNF700 CAV3 RC3H2 XRCC2 ADGRB2 FZD6
OR4A15 MED12L DLGAP3 N4BP3 GPRIN2 SLITRK2 ZBTB43 WDR36 SPIC TRIML2 CCNA1 ZNF479 HJV PAX2 PTH1R CSGALNACT2 C16orf82 PSAPL1 LRRC2 CACNA2D4 TOMM40L PDK4 KDM2A ADGRV1 PRRT3
NOXA1 DNASE1L2 MPHOSPH9 SLC25A25 ADCY5 ATAD2B EMX2 WWC1 XK SYT11 UNC45B KLK2 TNFRSF13B ADAMTS3 MYOG TECRL XIRP1 ESRRA CPLX4 ODAD1 KIAA0408 DPEP2 TTLL11 NEU2 MYH13
SOBP DRC12 TNRC6C ZRANB3 SPATA2 ANO4 EDRF1 SLC52A1 TRPV5 TEKTL1 CSMD1 CCDC191 TRIM35 STAMBPL1 ANKRD1 MYBPC3 POPDC2 ZNF271P BMP15 GATAD1 MYH4 ZMYM4 LRRC27 PNMA3 CFTR
TNNT2 VN1R1 KLHL29 BAGE RAB9B CEP97 TAF5 APOL6 DND1 TRAF3 MREG BRWD3 MON1B RCOR2 OVCH1 SPATA6L CLCN1 MYT1 ONECUT3 ADPRHL1 HERC6 CCDC68 FNDC7 GPSM1 CAPN3
CDK5RAP2 ZCWPW1 CCDC87 TEKT3 ZNF135 COL20A1 DNTTIP1 MIPOL1 MYH3 CEP63 KIF15 SPIRE2 MCF2 LRRC23 MAMDC4 ASXL3 ZNF35 BRD10 ZPBP SAV1 DPF1 C16orf96 PLEKHH2 TMEM143 CCDC141
RGS21 CASP12 MYL7 GPC2 OC90 ZNF704 MYOM3 IGSF22 ZFP28 CDK5R1 TRIM44 TTLL5 ZBTB8B RALGPS2 KIF6 CNTNAP4 SACK1D GLP2R LARGE2 MYH8 FAM90A20 LMOD2 CXCL1 ANP32CP ARMC2
SYNPO2L TOP6BL CFAP53 COL4A3 PCNX3 ATP1A3 SLC2A4 HECW1 TOPBP1 GAFA1 PNMA1 LARGE1 ZRANB1 HHATL MED12 TMPRSS9 ZNF708 DIPK1A ADGRF3 PRIM1 RARG ERCC8 FAM149A SCN5A ELAVL3
TRIM66 FBXL13 ROBO2 BAZ2A TUBGCP4 RYR2 LRRC39 FOXM1 APBB3 KDM4B CTNNA3 ADAMTS14 OR2T11 NR4A2 CD69 GJD4 PCDHGA1 MNT CDK16 RASGRF1 TCAP ADCYAP1 TLR10 CAVIN4 USP29
TNNI3 THSD1 ELMOD3 YEATS2 TP53BP2 ITGB1BP2 STAR SYT4 BNIP3 CASKIN1 MRFAP1L1 CYP2J2 PHF20L1 RANBP17 HOXD13 KLHL17 MLIP DCLK3 MYH15 TXNDC2 VPS54 SLC5A7 SANBR OSGEPL1 HNRNPCL1
SLC8A1 SEPTIN14 KCNH1 KCNJ3 SPIN4 JAK3 TBKBP1 BTBD10 TRDC RORA CLCF1 SMYD2 PORCN CAMSAP1 GFOD2 CDCA7 TUBB8 IER5L HTR3D VSX2 CDKL1 MYPN PCDHA13 ETFBKMT KLHL30
BCO2
